# Arp2/3 complex-mediated actin nucleation

Organism: Candida dubliniensis CD36
Source: Gene Ontology annotations
Aspect: biological process
Evidence codes: IEA electronic annotation

The actin nucleation process in which actin monomers combine to form a new branch on the side of an existing actin filament; mediated by the Arp2/3 protein complex and its interaction with other proteins.

Genes annotated directly: acts upstream of or within, IEA (6):
ARC19, ARC15, ARC40, ARC18, ARC35, BZZ1

Identifier: GO:0034314
Synonyms: actin filament branch nucleation; branched actin filament nucleation
Parent terms: is a actin nucleation
